# pyramidal neuron differentiation

Organism: Rattus norvegicus
Source: Gene Ontology annotations
Aspect: biological process
Evidence codes: ISO sequence orthology

The process in which a neuroblast or one of its progeny commits to a pyramidal neuron fate, migrates from the ventricular zone to the appropriate layer in the cortex and develops into a mature neuron.

Genes annotated directly (1):
- Tuba1a (tubulin, alpha 1A): involved in, ISO

Genes annotated directly: acts upstream of or within, ISO (4):
- Gba1 (glucosylceramidase beta 1)
- Lypd6 (Ly6/Plaur domain containing 6)
- Ulk4 (unc-51 like kinase 4)
- Unc5d (unc-5 netrin receptor D)

Further genes annotated to more specific terms (15):
Adat3 Atg7 Atp7a Dclk2 Dcx Disc1 Fgfr2 Foxg1 Kcnq2 Ogdh Plxna3 Scyl2 Slc4a10 Uqcrq Zmiz1

Identifier: GO:0021859
Parent terms: is a central nervous system neuron differentiation
Child terms with annotated genes: pyramidal neuron development (14); hippocampal pyramidal neuron differentiation (1)
